Organism: Homo sapiens
Source: miEAA, miRWalk GO mature

microRNAs (36):
hsa-miR-215-5p, hsa-miR-18a-5p, hsa-miR-339-5p, hsa-let-7a-5p, hsa-miR-320a-3p, hsa-miR-20a-5p, hsa-miR-149-5p, hsa-miR-423-3p, hsa-miR-18b-5p, hsa-let-7e-5p, hsa-miR-21-5p, hsa-miR-1301-3p, hsa-miR-92a-3p, hsa-miR-193b-3p, hsa-miR-34a-5p, hsa-miR-130b-3p, hsa-miR-27b-3p, hsa-miR-421, hsa-miR-17-5p, hsa-miR-19b-3p, hsa-miR-192-5p, hsa-miR-210-3p, hsa-miR-221-3p, hsa-miR-331-3p, hsa-let-7e,
hsa-miR-9-5p, hsa-miR-744-5p, hsa-miR-615-3p, hsa-miR-27a-3p, hsa-miR-328-3p, hsa-miR-18a-3p, hsa-let-7b-5p, hsa-miR-30b-5p, hsa-miR-93-3p, hsa-miR-324-3p, hsa-miR-183-5p

microRNA set: GO0007064 mitotic sister chromatid cohesion
